PRAG1 (Homo sapiens): relations recorded in curated interaction databases

PRAG1 interacts with CHGB (IntAct/BioGRID) [PMID 16169070]; CRK (IntAct/BioGRID) [PMID 31980649, 33961781]; CRKL (IntAct/BioGRID) [PMID 26496610, 33961781]; CSK (IntAct/BioGRID) [PMID 27116701, 31980649]; CUL3 (BioGRID) [PMID 35563538]; ESR2 (BioGRID) [PMID 29509190]; GRB2 (IntAct/BioGRID) [PMID 31980649]; HSP90AA1 (BioGRID) [PMID 22939624]; HSP90AB1 (IntAct) [PMID 22939624]; NAPG (BioGRID) [PMID 33961781]; PEAK3 (BioGRID) [PMID 35192416]; PPP1CC (BioGRID) [PMID 30344098]; PSAP (IntAct/BioGRID) [PMID 16169070]; PXN (BioGRID) [PMID 34079125, 36736316]; SFN (IntAct) [PMID 15778465, 36931259]; TGM3 (BioGRID) [PMID 36736316]; TNS2 (BioGRID) [PMID 36736316]; TNS3 (BioGRID) [PMID 36736316]; TOP3B (BioGRID) [PMID 35748872]; TRIM67 (BioGRID) [PMID 36215168]; UBE3A (IntAct/BioGRID) [PMID 21900206]; VIRMA (BioGRID) [PMID 29507755]; YWHAE (IntAct/BioGRID) [PMID 19608861, 36931259]; YWHAG (IntAct/BioGRID) [PMID 28514442, 33961781]; YWHAH (IntAct/BioGRID) [PMID 28514442, 33961781].
PRAG1 interacts with ZRANB1 (BioGRID) [PMID 35944360].